Transcription factor: ZNF76 (zinc finger protein 76)
Species: Homo sapiens
Database: ChEA3 tissue library, brain
Content: genes co-expressed with the factor in samples of this tissue

Co-expressed genes (300):
RP4-659I19.1, IGHV3-38, KLK15, RP11-713P14.1, RP4-539M6.18, C2orf69P1, IGHEP2, OPTC, MOCS1P1, NT5DC4, CTSE, BP-2168N6.1, RPL23AP10, EBLN2, PAQR9, HSF4, RP11-316K19.3, CFAP58, ANTXRL, LMNTD2, FXNP2, OR6A2, HMGN1P3, EXOGP1, AVPR1B,
MYH13, SCN5A, ARR3, CIART, TRIM25, XPO6P1, RP11-449H3.2, RP11-170N16.2, FHDC1, GPR146, RP11-23J9.7, RP11-295B17.6, FSHR, RAB41, CPED1, CTD-2006C1.10, SERPINB6, MYO18B, ESS2, RRP7BP, RP11-810O3.2, ICAM4, RP11-536C10.26, TRIM60P11Y, TMX2-CTNND1,
PCDH19, MT1H, RP11-802O23.4, RP11-1415C14.4, WWP1P1, RP11-46H11.2, CD96, ZNF274, MAN2A2, ITM2BP1, CTD-2165H16.3, KEL, TAS2R30, KRTAP5-7, MCM10, ADGRE4P, PEAR1, CDK9, RP11-1415C14.3, NOXO1, FRMD8P1, OR11H7, GUSBP2, RP1-102G20.2, KRT8P23,
NDUFB4P8, RP11-400G3.3, RP11-449H3.1, SYDE2, SP110, PAOX, CTNND1, CEACAM21, COL13A1, CCNJL, STEAP1B, TCL1A, PEX12, FOXP1, CYBRD1, PKHD1L1, CTD-2501O3.2, ZSWIM8, PRPF3, TMEM267, THOC5, AQP12B, RNF220, EFTUD2, PRSS42P,
NBPF14, RPS20P22, PRPF4, PRKD1, NUP205, EMILIN2, TMEM214, WHAMM, SYT15, MST1, CELA3B, SLC29A1, RP11-8H2.1, BMS1P9, POLR2A, AGER, HOXD9, RPL18AP15, XPNPEP1, FAM151A, C8orf44-SGK3, DHX38, TBX18, BMS1P11, MT1F,
PMS2P4, SMG5, BAGE2, TOM1, SLC39A5, ENPP7P10, FRMD4A, AL513412.1, ELF1, AC243945.1, RBM5, CCDC184, TNKS2, APOC4-APOC2, SELENBP1, AAGAB, AGPAT4, ZNF415, GRHPR, UBA1, ZNF516, CLIP3, BOP1, ARF5, ABCC12,
TBC1D10B, RP11-153M7.1, APOBEC3C, NPVF, AC073657.1, ARHGEF11, GCN1, NBPF17P, FLNB, TEKT3, RASL10A, FGF20, CD36, GNAT1, PPIB, RP11-321E8.8, EZH1, GIGYF1, USP39, DCAF12L2, CNRIP1, GPR160, GPR65, CROCC, RAMP2,
RP11-514P8.6, GMEB2, FLI1, PKMP1, HBE1, ZNF846, RPL17P50, UNC5B, CDC16, AC073415.2, MT1G, GEMIN8P4, RP1-159A19.3, LRCH3, RBMS3, ZNF430, VN1R2, RP3-469D22.1, LILRB4, MYT1, PER1, ZNF878, PDCL2, ESR1, VLDLR,
RP11-599J14.2, HEATR5B, AARS1, INTS3, SLC44A3-AS1, URB2, USH1G, CDK6, AC138969.4, DDX19B, ZSCAN20, ZNF547, LMF2, RP11-111M22.2, SCYL1, WDR75, EPB41, RP11-252A24.8, RP11-668G10.2, NUMA1, TMEM94, DGLUCY, BEND3P3, SEC24C, EEF1GP2,
MKS1, LENG8, MEGF6, TMPRSS11E, ITPR3, PRKACA, RP11-296E7.1, DMPK, ACCS, RAI1, SNX19, PACS1, TUBAP4, SLC25A28, MT-CYB, GSTM5, REC8, RNPS1, MAN2C1, MTFR1L, GPCPD1, DUOXA1, ABCA7, IFNW1, NDUFA13,
PDZRN4, UBR4, CCDC62, PLXNB1, ARHGEF1, OR1E2, RP11-359E7.3, SELENOW, TMEM259, ACP7, ATN1, PRRC2B, FOXO6, NT5CP1, APOBEC2, RP11-1212A22.4, FGFR1, TMEM117, MTHFR, PJVK, ATG2A, SUPT4H1, FXYD6, ALDOA, GPR151,
RP11-295P9.13, IL33, LIPG, PRRC2A, FMNL1, NRBP2, MSRA, GBP5, ACSM3, PAN2, IK, ANXA9, RP11-506B6.7, SGSM2, ANAPC2, TUBGCP6, PTOV1, ACAP3, RETREG2, NPIPA1, SNRNP70, CBX3P4, TNFRSF25, CA14, RP1-164F3.8
